Organism: Canis lupus familiaris
Source: Gene Ontology annotations
Aspect: biological process
Evidence codes: IBA biological aspect of ancestor; IEA electronic annotation; ISS sequence or structural similarity

Genes annotated directly (5):
- DNASE1 (deoxyribonuclease 1): involved in, ISS PMID:29191910
- FCER1G (Fc epsilon receptor Ig): involved in, IEA
- SYK (spleen associated tyrosine kinase): involved in, IBA; IEA
- TYROBP (transmembrane immune signaling adaptor TYROBP): involved in, IEA
- DNASE1L3 (deoxyribonuclease 1L3): involved in, IEA

Further genes annotated to more specific terms (3):
- ANXA3 (annexin A3)
- STXBP2 (syntaxin binding protein 2)
- STXBP3 (syntaxin binding protein 3)

GO term: neutrophil activation involved in immune response
The change in morphology and behavior of a neutrophil resulting from exposure to a cytokine, chemokine, cellular ligand, or soluble factor, leading to the initiation or perpetuation of an immune response.
Identifier: GO:0002283
Parent terms: is a myeloid cell activation involved in immune response; is a neutrophil activation
Child terms with annotated genes: neutrophil degranulation (3)
